anatomical group
Danio rerio, FishEnrichr library Anatomy GeneRIF

Set type: genes linked to the term through PubMed papers that mention both

Genes (519):
osbpl2a, gata4, pikfyve, paf1, urb2, dchs1b, gpia, sec31a, myo5b, ptges, f3b, smtnl2, ptgs2a, LOC110438496, crmp1, avp, rab8a, ntrk2a, plcg1, inaa, six3a, pcdh1g18, her4.2, hcrt, tcf7l2,
myo1ea, ghrl, tac1, foxo3b, zeb2a, rbmx, park7, amotl2a, ndrg4, cryaa, mif, fat1a, foxi1, hnf4a, epas1b, foxa2, sost, cldnb, stat3, dyrk1b, zfyve9a, hey2, tshz1, smarca4a, ppp1r12a,
cga, vdrb, stm, dre-mir-137-2, dusp6, dre-mir-143-1, pak2a, grid2, noto, ehd1b, brd2a, tnksa, slit2, pthlha, chodl, irf8, gnat2, sall4, snapc4, nup62l, gpib, gata2b, edn1, jag1a, kcnh6a,
lhx5, pitx3, fgfrl1b, leg1.1, fgf1a, cntn1a, fam49a, calb2b, pax6b, fgf16, nppb, itga2b, braf, opn1sw2, nkx1-2b, slc2a2, chrd, pou3f2b, klf9, etsrp, rag1, hsf4, vgll2a, foxj1a, prom1b,
hps5, pax4, myd88, uhrf1, kiss1ra, frem3, sema4d, cyp11a1.1, pax8, arl6, osbpl2b, trappc11, gpc4, crim1, cnga2a, kdm6bb, galr2b, ntf3, phox2bb, add3a, brca2, anos1a, arhgap18, lhx9, rnf207b,
lmx1bb, pllp, ptpro, znf574, ren, otx2b, greb1, meox1, pomca, wnt4, vgll4a, cyp26a1, mmp9, elmo1, elovl4b, pax6a, ahi1, srgap2, cdh6, prune2, fbl, zeb2b, emx2, p2rx4a, frem1b,
npas4l, apol1, dzip1l, gdnfa, lepa, mycbp2, heg1, cdc42, otol1a, nectin1b, spra, rfng, cebpa, sfrp1a, noctb, crb1, rb1, med10, cyp21a2, eaf1, nkx1-2a, kdm6ba, nr2f1a, elnb, sox7,
wnt2, prox1a, spry1, dtnba, mib1, lhx2b, tgfb3, kremen1, foxp2, zic1, fgf19, gli2a, lepr, tbx5a, actc2, vps39, cemip2, gnb5b, ntn1a, gli1, mef2ca, twist2, tsc2, tmsb4x, pax5,
ehd3, metap2b, LOC101885606, dmd, krit1, id4, itga8, elocb, st3gal7, tmem67, irf6, tlr3, asic2, cdh1, oc90, etv5a, ildr1b, b3glcta, dre-mir-137-1, angptl1a, angptl6, tet3, ddx39ab, aldh1a2, nkx2.7,
lepb, npy, eve1, dbx1b, igf1ra, gsx1, lgr6, egfl6, gata1a, nectin1a, ar, cdkn1bb, sec13, her11, celsr3, csrp1a, slc6a3, asic4a, wnt2bb, s100b, sox10, smad3a, bhlha15, lbx2, wnt1,
chsy1, ascl1a, ntn2, sox4b, egfl7, iqgap2, klf8, gjd2b, nol9, erbb3a, cyp19a1b, zic4, traf2a, mul2, clrn1, wnt11, rbp4, chuk, meis1b, myh7, frzb, cd36, tlr8, anln, sp7,
slc6a5, nocta, kcnk10a, nf2b, prrx1b, nr5a1a, sox4a, pax1b, tlr2, crip2, tp63, tmc2a, shbg, med12, igf1, hoxb1a, l1camb, nrarpb, smoc2, p4ha2, calr, bsx, stmn2b, 799086, gli2b,
clint1a, bcl6aa, mecom, mafba, canx, fez1, slc26a2, pou5f3, urp1, sec63, runx1, otx1, nav3, guca1c, grhl3, hdac3, dld, slc12a2, col4a6, poc1b, ltbp3, cyp1a, popdc2, med24, ascl1b,
frem2b, hmmr, nr1h3, bbs9, nphp4, aldh8a1, irx3a, rxfp1, dmrta2, fgfrl1a, fli1rs, kank2, nr4a2b, mef2cb, npr2, irx7, crabp2a, neurod1, irx3b, bcl2l1, foxg1a, fabp2, wt1b, ptpn9a, 100885853,
ephb4a, foxc1b, robo3, nppa, lnx2a, foxa3, ndrg1b, ptk2ab, tlr7, acvrl1, pcdh17, nrp2b, foxo3a, fdx1, ntn4, fxyd3, grk5, sox9b, sec61a1a, e2f1, vps18, nkx2.4b, tmc1, vgll4l, spred2b,
a2m2e, ntrk3a, gja1b, sim1a, tlr1, col12a1a, tmem234, vangl2, nos2b, hey1, usp40, rac1a, gsdf, ppp1r14aa, neurog3, hhex, cntn2, mmp2, cart4, tnfa, irx1a, mvp, sema3d, pvalb7, alcama,
sox32, cd2ap, elovl4a, klf7a, gnrh2, scinla, draxina, hnf1ba, cc2d2a, arnt2, etv4, bdnf, tmie, frem1a, rock2a, smtlb, nr2e1, crhb, serpine1, col4a5, rnf152, cyp11a1.2, asic4b, bnip3lb, tph2,
cdon, urp2, sae1, klf2a, neurog1, bhmt, met, fzd3a, fgf5, nxph1, septin7b, atg5, tnksb, etv5b, anos1b, shox2, lum, mlh1, prkn, nrarpa, angptl2b, sgca, cdh5, prdm1a, ptprfa,
slc26a4, ptch2, cnr2, lamb1a, ddc, smad3b, nr5a2, rnf213a, kcnn1b, flt4, ptenb, pdzrn3a, tfap2a, irx1b, jupa, aqp8a.1, gata2a, rac3b, mycn, gpr151, crabp2b, atp1b3a, cdkl1, lnx2b, ndnl2,
ponzr1, unc119a1, fgf20a, lgr4, otx2a, slc26a3.1, valopa, kirrel2, cart1, nr2e3, fgf10b, trpv4, mir133b, cav1, ntrk1, satb2, ctcf, vgll4b, foxc1a, ntn1b, haus3, selp, svep1, grk3, fdx1b,
scarb2a, kif11, emx3, myt1lb, ucn1, notch3, ift38, ghsra, cdx1b, anxa4, tdgf1, csrnp1a, pax3b, bhlhe22, cdk4, cnr1, slc26a6l1, kera, frem2a
